cellular response to amino acid starvation
Xenopus laevis, Gene Ontology annotations

Any process that results in a change in state or activity of a cell (in terms of movement, secretion, enzyme production, gene expression, etc.) as a result of deprivation of amino acids.

Identifier: GO:0034198
Parent terms: is a cellular response to starvation; is a response to amino acid starvation
Aspect: biological process
Evidence codes: IEA electronic annotation; ISS sequence or structural similarity

Genes annotated directly: acts upstream of or within, ISS (6):
- impact.L (impact RWD domain protein L homeolog)
- eif2s1.S (eukaryotic translation initiation factor 2 subunit alpha S homeolog)
- rnf152.L (ring finger protein 152 L homeolog)
- kics2.L (KICSTOR subunit 2 L homeolog)
- samtor.S (S-adenosylmethionine sensor upstream of mTORC1 S homeolog)
- rnf152.S (ring finger protein 152 S homeolog)

Genes annotated directly: acts upstream of or within, IEA (5):
eif2ak4.L, rragd.S, rragc.S, nprl3.L, rragd.L
